# resistance to chemicals: increased (lovastatin)

Organism: Saccharomyces cerevisiae S288C
Source: Saccharomyces Genome Database phenotype annotations

Genes whose perturbation gives this phenotype (2):
- HRD1 (E3 ubiquitin-protein ligase HRD1): unspecified, classical genetics PMID:8970163
- RPN1 (proteasome regulatory particle base subunit RPN1): unspecified, classical genetics PMID:8970163

Parent terms: is a resistance to chemicals: increased
